Leukocytes, Biliary
Homo sapiens, singleCellBase

Papers: Targeting tumor-associated macrophages and granulocytic myeloid-derived suppressor cells augments PD-1 blockade in cholangiocarcinoma
Tissue: Biliary

Markers, PMID 32663198 (1):
- PTPRC (protein tyrosine phosphatase receptor type C)
